ABplappaa
Caenorhabditis elegans, WormBase anatomy annotations

embryonic cell

Identifier: WBbt:0006371
Parent terms: is a embryonic cell

Genes expressed here (5):
- elt-6 (Transcription factor elt-6): WBPaper00040986; WBPaper00004833
- ten-1 (EGF-like domain-containing protein;Teneurin-1;Tox-GHH domain-containing protein): WBPaper00025239
- hlh-2 (Helix-loop-helix protein hlh-2): WBPaper00002826
- hcp-3 (Histone H3-like centromeric protein hcp-3): uncertain, WBPaper00005281
- egl-18 (Putative transcription factor egl-18): WBPaper00004833

Genes expressed here: WBPaper00040986 (29):
C25D7.10, ceh-21, ceh-41, ceh-43, dhhc-10, dpl-1, dsl-1, eef-1A.1, egl-27, eor-1, F16B12.6, hmg-1.2, lin-26, lin-39, moe-3, nfyb-1, nhr-171, nhr-23, nhr-25, nob-1, pax-3, pbrm-1, R144.3, rbm-26, saeg-2,
sma-9, sup-37, swsn-7, T22C8.3
